# cytokinetic process (GO:0032506)

Organism: Mus musculus
Source: miEAA, GO Annotations indirect mature

microRNAs (6):
- mmu-miR-17-5p
- mmu-miR-124-3p
- mmu-miR-30e-5p
- mmu-miR-26a-5p
- mmu-miR-1958
- mmu-miR-19b-3p
